Organism: Homo sapiens
Source: Orphanet rare diseases and associated genes

Associated genes (1):
- TNFSF12 (TNF superfamily member 12): disease-causing germline mutation(s), PMID:23493554

Disease: Common variable immunodeficiency phenotype due to TWEAK deficiency
Identifier: ORPHA:696931
Parent terms: is a Common variable immunodeficiency phenotype due to germinal monogenic mutation
